Organism: Candidozyma auris
Source: Gene Ontology annotations
Aspect: molecular function
Evidence codes: IEA electronic annotation

Genes annotated directly (2):
- B9J08_005401: enables, IEA
- B9J08_001170: enables, IEA

GO term: transcription corepressor activity
A transcription coregulator activity that represses or decreases the transcription of specific gene sets via binding to a DNA-binding transcription factor at a specific genomic locus, either on its own or as part of a complex. Corepressors often act by altering chromatin structure and modifications. For example, one class of transcription corepressors modifies chromatin structure through covalent modification of histones. A second class remodels the conformation of chromatin in an ATP-dependent fashion. A third class modulates interactions of DNA-bound DNA-binding transcription factors with other transcription coregulators.
Identifier: GO:0003714
Synonyms: transcription co-repressor activity
Parent terms: is a transcription coregulator activity
